Organism: Drosophila melanogaster
Source: FlyEnrichr library GO Biological Process GeneRIF Predicted zscore
Set type: genes predicted for the term from their co-expression with genes already linked to it

Genes (54):
zfh1, ssx, alpha-Spec, Socs36E, AP-2alpha, mon2, Vps13, Piezo, zip, RtGEF, msl-2, Sulf1, kay, trbl, pnt, Notum, sli, Fur1, Gprk2, Axn, aop, kibra, Dark, Pvr, Traf4,
RasGAP1, tara, Src42A, ush, Swip-1, Magi, Snoo, Vav, Ten-m, Asx, Rap1, flfl, Prosap, ppk28, kuz, trio, shn, unc-5, CrebA, ct, Pak3, loco, robo1, Hipk, mbc,
mys, Spt5, puc, InR

Set: cardiac muscle tissue development (GO:0048738)
